HLF (HLF transcription factor, PAR bZIP family member)
Homo sapiens, TFLink, small- and large-scale evidence

Targets (2487):
AADAC, AAMP, AASDHPPT, ABCA5, ABCA7, ABCB9, ABCC10, ABCC3, ABCC8, ABCG1, ABHD10, ABHD11, ABHD13, ABHD5, ABT1, ACACA, ACACB, ACAD11, ACAP3, ACBD6, ACD, ACLY, ACOT11, ACOX2, ACOX3,
ACSL5, ACSL6, ACSM1, ACSM2A, ACSM3, ACSS2, ACTG1, ACVR2A, ADAM28, ADAM32, ADAM9, ADAT2, ADCY10, ADCY4, ADD3, ADGRA3, ADGRB3, ADGRD1, ADGRG3, ADH1B, ADH4, ADIG, ADORA3, ADPRM, ADRA1A,
ADRA1D, ADRM1, ADTRP, AEBP1, AEBP2, AFAP1L1, AFF1, AFG1L, AFG2B, AFP, AFTPH, AGA, AGAP3, AGBL2, AGPAT3, AGPS, AGT, AHCTF1, AHNAK, AHSG, AIFM2, AIG1, AJUBA, AK2, AK4,
AKAP19, AKNA, AKR1B1, AKR1C1, AKR1C4, AKR1D1, AKT1S1, AKT2, AKTIP, ALAS1, ALB, ALDH18A1, ALDH3A1, ALDH3A2, ALDH6A1, ALDH7A1, ALG13, ALG3, ALG5, ALG8, ALPK1, AMACR, AMBRA1, AMIGO1, AMT,
ANG, ANGEL2, ANGPTL1, ANGPTL7, ANGPTL8, ANK2, ANK3, ANKRD16, ANKRD40, ANKRD44, ANKRD9, ANKS1B, ANO10, ANO2, ANP32B, ANXA8, ANXA9, AOPEP, AP1G1, AP1G2, AP2A1, AP2B1, AP3B2, AP3S2, APAF1,
APBA3, APEX1, APLF, APOA1, APOA5, APOL1, APOL2, APOL3, APOLD1, APPBP2, AQP9, AREG, AREL1, ARGLU1, ARHGAP21, ARHGAP22, ARHGAP24, ARHGAP26, ARHGAP27, ARHGEF1, ARHGEF10, ARHGEF12, ARHGEF17, ARHGEF2, ARHGEF33,
ARID1B, ARID4A, ARID5B, ARIH1, ARIH2, ARL15, ARL5A, ARMC5, ARMH1, ARMH2, ARMH4, ARNT, ARRDC3, ARSB, ARSF, ARSL, ASB1, ASB5, ASB9, ASCC1, ASDURF, ASNSD1, ASPG, ASPH, ASPHD1,
ASXL2, ATF6, ATF7IP, ATG10, ATG2A, ATG3, ATG7, ATMIN, ATP10B, ATP11A, ATP2A2, ATP2B3, ATP2B4, ATP2C1, ATP5MC1, ATP5MC2, ATP5ME, ATP5MK, ATP6V0E1, ATP6V1D, ATP6V1E2, ATP7B, ATP8A1, ATP8B3, ATP9B,
ATRAID, ATXN1L, ATXN2L, ATXN7, AURKB, AVIL, AVPI1, AZI2, AZIN2, B3GNT3, B4GALT2, BACE1, BAG6, BAIAP2, BAIAP3, BANP, BARHL1, BAZ1B, BAZ2B, BBOF1, BBS5, BBX, BCAN, BCAR3, BCAS2,
BCAT1, BCKDHA, BCL6, BCL7C, BCO1, BCO2, BDP1, BHLHE40, BICRAL, BIRC6, BKGD, BLOC1S3, BLOC1S5, BLOC1S5-TXNDC5, BMERB1, BMF, BMPER, BMPR1B, BMX, BNC2, BOD1L1, BPHL, BPTF, BRCA1, BRD10,
BRD4, BRD8, BRWD1, BSN, BSPRY, BTBD16, BTF3L4, BTG1, BUD31, BZW2, C10orf90, C11orf52, C11orf65, C11orf86, C12orf56, C18orf32, C18orf54, C19orf47, C19orf48P, C1orf174, C1RL, C1S, C20orf173, C22orf31, C2CD2,
C2orf42, C2orf76, C3orf86P, C4BPB, C4orf33, C4orf36, C5, C5orf46, C5orf63, C8orf33, C9orf152, CA8, CAAP1, CAB39, CACNA1A, CACNB2, CACYBP, CADM1, CADM2, CALCOCO2, CALCRL, CALHM4, CALM1, CALM2, CALM3,
CAMK2D, CAMKMT, CAMTA2, CANX, CAP2, CAPS2, CAPZA2, CARD16, CARS1, CARS2, CASC3, CASKIN2, CASP9, CASS4, CAST, CASZ1, CATSPERB, CBFB, CBLIF, CBX4, CC2D2B, CCDC107, CCDC13, CCDC136, CCDC146,
CCDC150, CCDC171, CCDC175, CCDC18, CCDC186, CCDC196, CCDC25, CCDC47, CCDC57, CCDC66, CCDC68, CCDC9, CCDC90B, CCL28, CCNB1IP1, CCNG2, CCNL2, CCR2, CCR7, CCSAP, CCT7, CD302, CD3D, CD4, CD68,
CDC14B, CDC27, CDC42SE1, CDC7, CDCA2, CDK11A, CDK11B, CDK17, CDK2AP2, CDK5RAP1, CDK5RAP3, CDKAL1, CDKL1, CDKL3, CDKL4, CDKL5, CDKN2D, CDKN3, CDNF, CDS2, CDT1, CEBPG, CEBPZ, CELSR1, CEMIP2,
CEMP1, CENPU, CEP112, CEP131, CEP164, CEP250, CEP68, CEP95, CERCAM, CES4A, CES5A, CETN2, CFAP206, CFAP299, CFAP418, CFAP57, CFAP58, CFAP61, CFB, CFLAR, CGNL1, CHAC1, CHAF1A, CHD1, CHD2,
CHD9, CHEK2, CHI3L2, CHKB, CHKB-CPT1B, CHMP2A, CHMP3, CHMP4A, CHMP4C, CHN2, CHP1, CHPT1, CHRNA9, CHRNB2, CHST10, CHST4, CHTOP, CIITA, CIMAP1C, CIMIP2B, CKS1B, CLASP1, CLCC1, CLCNKA, CLDN14,
CLDN6, CLGN, CLIP1, CLK2, CLK4, CLN6, CLPB, CLU, CMC2, CMSS1, CMTM4, CNGA4, CNN3, CNOT10, CNOT12, CNP, CNPPD1, CNPY2, CNST, CNTN5, COASY, COG4, COL1A1, COL4A3, COL9A3,
COMMD1, COMMD3, COMMD6, COPS5, COQ10B, COQ4, COQ5, COQ6, COQ7, COQ8A, CORO7-PAM16, COTL1, COX14, COX18, COX6A1, COX8A, COXFA4, CP, CPB2, CPD, CPEB3, CPLX2, CPM, CPNE2, CPNE6,
CPQ, CPSF4, CPSF4L, CPSF6, CPVL, CRACD, CRCP, CREB3L4, CREB5, CREBBP, CRELD1, CREM, CRIM1, CRIPT, CRKL, CRYBA4, CRYBG1, CRYGC, CS, CSAD, CSF3R, CSGALNACT1, CSK, CSNK1D, CSNK1G2,
CSNK2A1, CSPP1, CSRNP3, CST5, CSTA, CSTF3, CTBP1, CTDSP2, CTIF, CTNNA2, CTPS1, CTPS2, CTR9, CTSB, CTSC, CTSH, CTSL, CTSS, CTXN2, CUEDC1, CUX1, CXCL17, CXCL2, CYB5D1, CYB5R3,
CYB5R4, CYCS, CYGB, CYP19A1, CYP2S1, CYP4A11, CYP4B1, CYP4F12, CYREN, CYSTM1, DAG1, DAGLB, DAO, DAPK2, DAPP1, DBI, DBP, DCAF13, DCAF6, DCAF8, DCAKD, DCTN2, DCUN1D3, DCUN1D4, DCUN1D5,
DDB2, DDC, DDHD2, DDIT4, DDX17, DDX27, DDX39B, DDX41, DDX42, DDX5, DDX59, DEFB1, DENND10, DENND11, DENND1B, DENND2B, DENND2C, DENND4A, DENND5A, DEPDC5, DERA, DGCR8, DGLUCY, DHFR, DHRS12,
DHRS2, DHRS4L2, DHX37, DHX57, DIAPH1, DIP2C-AS1, DIPK1A, DIS3L2, DISP3, DIXDC1, DLC1, DLG1, DLG2, DLX1, DMGDH, DMTN, DNAAF4, DNAH11, DNAH17, DNAJB11, DNAJB14, DNAJB6, DNAJB9, DNAJC12, DNAJC18,
DNAJC19, DNAJC2, DNAJC7, DNASE1L3, DNASE2, DNM2, DOC2B, DOCK6, DPH5, DPM1, DPY19L1, DRAM1, DRC2, DRC9, DSE, DTWD1, DTX4, DUSP14, DUSP16, DUSP23, DUSP6, DUSP9, DUT, DXO, DYNC1I2,
DYNC2H1, DZANK1, DZIP1, E4F1, EAF2, EBAG9, EBF4, ECE2, ECHDC1, ECI2, ECPAS, EDRF1, EEF1A1, EEF1AKMT1, EEF1AKMT4, EEF1AKMT4-ECE2, EEF1E1, EEF1E1-BLOC1S5, EEF2, EEIG1, EFCAB13, EFCAB7, EFHC1, EFHC2, EFNA1,
EFR3A, EGLN1, EHBP1, EHD1, EHMT1, EID1, EID2, EIF1, EIF2S1, EIF2S2, EIF2S3, EIF3B, EIF3I, EIF4A1, EIF4A2, EIF4E1B, EIF4E2, EIF4G2, EIF5, EIPR1, ELAC2, ELAPOR1, ELF2, ELL, ELMOD3,
ELP2, ELP3, EMC1, EMC2, EMC3, EMC8, EML1, EMSY, ENPP3, ENSA, ENTPD5, EP300, EPB41L2, EPHX4, EPS8L1, EPS8L3, ERC1, ERCC5, ERGIC1, ERGIC3, ERI1, ERI2, ERLEC1, ERMAP, ERRFI1,
ERV3-1, ESCO1, ESR1, ESRRA, ETV4, ETV5, EVPLL, EWSR1, EXD2, EXD3, EXOC3L4, EXOC6, EXOC6B, EXOC7, EXOSC5, EXOSC8, EXOSC9, EXT1, EYA3, EYA4, EYS, EZR, F11, F11R, F13B,
FAABTP, FAAP100, FAAP20, FABP1, FADS1, FADS2, FAIM2, FAM107B, FAM110A, FAM117A, FAM131A, FAM135A, FAM13A, FAM161A, FAM168A, FAM169A, FAM181A, FAM184A, FAM20B, FAM227B, FAM53C, FAM76A, FAM76B, FAM89A, FANCI,
FBN2, FBP1, FBRS, FBXL5, FBXO15, FBXO22, FBXO28, FBXO3, FBXO32, FBXO33, FBXO38, FBXO48, FBXW7, FCF1, FCHSD2, FCRLA, FEM1C, FERMT1, FETUB, FFAR3, FGA, FGD2, FGD4, FGF14, FGF21,
FGFR2, FGFR4, FGG, FGGY, FGL1, FH, FHIP1B, FILIP1L, FKBP15, FKSG49, FKSG59, FLACC1, FLRT3, FLYWCH1, FMN1, FMO4, FN1, FNBP4, FNIP2, FNTB, FOSB, FOSL2, FOXA2, FOXG1, FOXJ3,
FOXL2, FOXN2, FOXN3, FPGS, FPGT, FRMD8, FRRS1L, FST, FUT1, FUT3, FUT5, FUT8, FUZ, FXYD1, FXYD2, G3BP1, G3BP2, G6PC1, GAB1, GABRE, GAL3ST1, GALE, GALNT13, GANAB, GAPVD1,
GARNL3, GAS2, GAS2L3, GAS7, GATA4, GATAD2A, GATM, GCHFR, GDI2, GET3, GFI1B, GFPT2, GGACT, GGT1, GHITM, GHRL, GINS1, GJB2, GLA, GLG1, GLRA1, GLRX2, GLRX5, GLT8D2, GLUD1,
GLYR1, GMCL1, GNA12, GNA14, GNB1, GNB4, GNG5, GNL1, GNPAT, GNPNAT1, GOLGA5, GOLGB1, GON4L, GORASP2, GOT1, GPAM, GPATCH4, GPBP1, GPLD1, GPN1, GPR108, GPR137, GPR146, GPR157, GPR158,
GPR21, GPR6, GPRC5C, GPRIN3, GPX3, GRB2, GREB1, GRHL2, GRIA2, GRM1, GRM2, GSPT1, GSTA3, GSTO1, GTF3C2, GTPBP10, GUK1, GUSB, GVQW3, GYG1, GZF1, H1-2, H1-5, H2AC11, H2AC20,
H2AC6, H2BC13, H2BC15, H2BC21, H2BC3, H2BC4, H3C1, H4C1, HABP4, HACL2, HAL, HAND1, HAPSTR1, HAUS4, HAUS6, HAVCR1, HAX1, HBM, HBP1, HCAR1, HCAR2, HCAR3, HDAC11, HDAC4, HDAC5,
HDGFL2, HDLBP, HEATR5A, HECTD4, HEMK2, HERPUD1, HES4, HEXA, HGD, HHATL, HHIPL2, HILPDA, HINT1, HINT2, HIPK3, HIVEP2, HK1, HLA-DMA, HLA-DOB, HMBOX1, HMBS, HMCN1, HMG20A, HMGCL, HMGN2,
HMGN4, HMGXB3, HMMR, HNRNPA3, HNRNPC, HNRNPF, HNRNPH1, HNRNPH2, HNRNPLL, HNRNPU, HOATZ, HOMER2, HOMEZ, HOXA5, HPCAL1, HPCAL4, HPD, HPS4, HPX, HRG, HRH3, HSD17B1, HSD17B12, HSDL2, HSPA14,
HSPA4L, HSPA8, HSPA9, HSPB7, HSPD1, HTD2, HTR5A, HUWE1, HYAL3, IARS1, ICE1, ID1, ID2, IDH1, IDH3A, IFI27, IFIT1, IFIT3, IFITM2, IFNGR1, IFRD1, IFT172, IFT81, IFT88, IGF1R,
IGFBP6, IGFBPL1, IGFL4, IGLV6-57, IGSF9, IKBIP, IKZF4, IL16, IL17D, IL1RN, IL21R, IL23A, IL23R, IL34, IL40, IL4R, IL5RA, IL6R, ILF2, ILRUN, IMMT, IMP3, IMPA1, ING1, ING3,
INHBE, INPP1, INTS5, INTS9, IPCEF1, IPO11, IQCK, IQGAP2, IRAK4, IRF2, IRF2BP1, ISCA1, ISG15, ISL2, ISOC2, IST1, ITFG2, ITGA1, ITGA6, ITGA9, ITGAL, ITGB2, ITGB3, ITGB3BP, ITGB5,
ITK, ITM2B, ITPR2, ITPRID2, IVD, JADE1, JAGN1, JAM2, JCHAIN, JDP2, JMJD1C, JTB, KAAG1, KALRN, KANSL1, KAT7, KATNA1, KATNBL1, KBTBD3, KBTBD7, KCNC3, KCND1, KCND3, KCNF1, KCTD9,
KDM1A, KDM6B, KDM8, KHDRBS3, KIAA0232, KIAA0319L, KIAA1217, KIDINS220, KIF11, KIF13A, KIF16B, KIF27, KIF5A, KIFC1, KIFC3, KLF5, KLHL12, KLHL21, KLHL28, KLHL38, KLHL7, KLKB1, KNG1, KNL1, KNSTRN,
KNTC1, KPNA2, KRT18, KRT8, KRTAP3-1, KSR1, LAMA4, LAMB4, LAMC3, LAP3, LAPTM4A, LARGE1, LARP1, LARS1, LARS2, LASP1, LCA5L, LCLAT1, LCMT1, LCN15, LCOR, LDHD, LDLRAD4, LEKR1, LGALS3BP,
LGALS8, LGALSL, LGR4, LHFPL5, LHX6, LHX8, LIAS, LIG3, LIMA1, LIN37, LIN52, LIPT2, LITAFD, LMF2, LMNB1, LMTK1, LMTK3, LNPEP, LOC730098, LONP2, LONRF1, LONRF3, LOX, LPIN2, LPXN,
LRBA, LRIF1, LRIG2, LRMDA, LRP1B, LRRC23, LRRC28, LRRC36, LRRC49, LRRC69, LRRC75B, LRRC8B, LRRC8D, LRRIQ3, LRRTM3, LSM12, LSM5, LTO1, LUZP1, LYPLAL1, LYRM1, LYRM7, LYST, LZTFL1, MACO1,
MACROH2A2, MAD1L1, MAGI2, MAGOH, MAGT1, MAN1C1, MANSC1, MAP1LC3B, MAP2K4, MAP3K11, MAP3K12, MAP3K2, MAP3K8, MAP4, MAP4K3, MAPK4, MAPK6, MAPK8, MAPK8IP2, MAPRE2, MARCHF4, MARCHF5, MARCHF7, MARF1, MARS1,
MASP1, MAST2, MAST3, MAST4, MAT1A, MATCAP1, MATR3, MBD2, MBIP, MBNL1, MBNL3, MBTD1, MCCD1, MCF2L, MCL1, MCM10, MCRIP2, MCTP1, MDH1, MDH1B, MDP1, MED15, MED17, MED23, MED25,
MED29, MED30, MEF2A, MEIOB, MEIS1, MET, METTL14, METTL16, METTL17, METTL25, MEX3C, MFAP4, MFRP, MFSD6, MGRN1, MGST1, MIA2, MIB1, MICU1, MID1IP1, MIDEAS, MIER1, MIER3, MIF4GD, MIGA2,
MIMS1, MIOX, MIX23, MKNK2, MLF2, MMACHC, MMP2, MMS19, MNT, MOCS2, MOCS3, MOGS, MON1B, MORF4L2, MORN2, MORN3, MOSPD3, MPDZ, MPG, MPHOSPH10, MPP2, MPP7, MPV17, MRC2, MRO,
MROH7, MROH8, MRPL15, MRPL22, MRPL3, MRPL34, MRPL45, MRPL46, MRPL50, MRPL54, MRPL55, MRPL57, MRPS15, MRPS24, MRPS30, MRPS31, MS4A3, MSANTD2, MSH3, MSH5, MSH6, MTAP, MTARC1, MTF1, MTHFD1L,
MTHFD2L, MTMR12, MTO1, MTTP, MTURN, MTUS1, MUSTN1, MUTYH, MVB12B, MYADM, MYBPC1, MYBPHL, MYCBPAP, MYD88, MYEF2, MYEOV, MYH11, MYH9, MYL6, MYLK3, MYO10, MYO15A, MYO19, MYO1A, MYO1D,
MYO1F, MYOM3, NAA60, NAA80, NAB2, NADK, NAF1, NAGPA, NAMPT, NANOS2, NAP1L4, NAPA, NARS1, NARS2, NAT10, NAV3, NBL1, NBR1, NCAPH2, NCK2, NCKAP1, NCOA4, NCOA7, NCOR1, NCOR2,
NCR3LG1, NDP, NDRG1, NDRG4, NDST3, NDUFA6, NDUFAF2, NDUFAF7, NDUFB3, NDUFB4, NDUFB6, NDUFV2, NEB, NECAP1, NECTIN3, NEDD4, NEDD4L, NEIL1, NEK10, NEMP1, NEO1, NET1, NETO2, NEU1, NEURL1,
NEUROD2, NFE2L2, NFE2L3, NFIA, NFIL3, NFKB1, NFKBIA, NFKBIB, NFKBIZ, NFX1, NFYC, NGEF, NHEJ1, NHP2, NHSL1, NIBAN2, NIBAN3, NIF3L1, NINJ2, NINL, NIPA2, NISCH, NIT1, NKAIN2, NLRC4,
NLRC5, NMT1, NMT2, NOL11, NOL7, NOL9, NOLC1, NOS1AP, NOS2, NPIPB8, NPPB, NPRL3, NPTX1, NQO2, NR1D2, NR1H2, NR1I2, NR3C1, NR3C2, NR4A1, NRARP, NREP, NRIP1, NRIP3, NRL,
NSDHL, NSMCE2, NSRP1, NSUN4, NT5C3A, NT5DC1, NT5DC4, NT5E, NT5M, NUBP1, NUBPL, NUCB2, NUDCD2, NUDT7, NUDT9, NUMB, NUP107, NUP214, NUP35, NUP42, NUP58, NUP98, NVL, NXN, NYX,
OAZ1, OBSL1, OCEL1, ODAD4, OGDH, OGDHL, OGFOD2, OGFR, OGT, OLFML2B, OMA1, OPLAH, OPN3, OPRM1, OR10G8, OR4K5, OR5M3, OR6C68, ORC4, ORMDL2, OSBP2, OSBPL10, OSBPL6, OSCP1, OSER1,
OSGIN1, OSMR, OTOGL, OTUD4, OTUD6B, OTUD7B, OVOL1, P2RY12, P4HA3, PABPN1, PACRG, PACSIN2, PAF1, PAIP1, PAK1, PAK3, PALMD, PAM16, PANK1, PAQR8, PARD6A, PARD6B, PARN, PARP8, PARVG,
PATJ, PAX8, PC, PCBP1, PCBP2, PCCB, PCDHA12, PCF11, PCK1, PCK2, PCNA, PCNX3, PCNX4, PCSK4, PCSK7, PDAP1, PDCD11, PDCD2, PDCD6, PDE11A, PDE3B, PDE4B, PDE4D, PDE8A, PDGFRB,
PDK1, PDK4, PDLIM5, PDLIM7, PDP1, PDP2, PDS5A, PEAK1, PEBP4, PECAM1, PEF1, PER1, PER3, PEX10, PFAS, PFDN1, PFDN6, PGAP2, PGAP4, PGBD5, PGC, PHACTR3, PHC3, PHF10, PHF12,
PHF19, PHF20, PHF3, PHIP, PHLDA3, PHLDB1, PHYH, PHYKPL, PICALM, PIGBOS1, PIGF, PIGU, PIK3AP1, PIK3C2A, PIK3IP1, PIK3R1, PIM2, PIN4, PIP4K2B, PIP4P1, PIPOX, PITHD1, PIWIL2, PJA2, PKD1L2,
PKDCC, PKM, PLA2G1B, PLA2G2A, PLA2G4C, PLA2G6, PLAAT5, PLAGL2, PLAUR, PLBD2, PLCG2, PLCXD2, PLD1, PLEK, PLEKHA3, PLEKHH3, PLEKHJ1, PLEKHM1, PLG, PLIN1, PLK3, PLK4, PLK5, PLPP5, PLRG1,
PLS3, PMM2, PMS2, PNKD, PNN, PNP, PNPLA2, PNPLA7, POC1A, POFUT1, POFUT3, POLB, POLD3, POLG2, POLQ, POLR1F, POLR2I, POM121, POM121C, POMZP3, POR, POT1, POU2F1, POU4F1, POU6F1,
PPARG, PPARGC1A, PPFIA1, PPIB, PPIE, PPIG, PPIL1, PPL, PPP1CC, PPP1R13B, PPP1R13L, PPP1R15A, PPP2R5A, PPP2R5B, PPP2R5C, PPP3R1, PPP6C, PPTC7, PRAME, PRC1, PRDM10, PRDX5, PREPL, PREX2, PRICKLE1,
PRKAB1, PRKN, PRLR, PRM2, PRMT3, PRNP, PRODH2, PROKR1, PRRC2A, PRRC2B, PSMA1, PSMB4, PSMB5, PSMC2, PSMD1, PSMD7, PSMD8, PSMG2, PSORS1C2, PSRC1, PTBP2, PTCD1, PTCH1, PTEN, PTGDS,
PTGR1, PTGS1, PTHLH, PTK2, PTOV1, PTP4A1, PTP4A2, PTPN21, PTPN22, PTPRK, PTPRN, PTPRU, PUS10, PUS7L, PUSL1, PXYLP1, PYCR1, QTGAL, RAB11A, RAB27A, RAB31, RAB5IF, RAB6A, RAB7A, RABGAP1,
RABGEF1, RABIF, RACK1, RAD17, RAD23B, RAD51, RAD51B, RAD54B, RADX, RAG2, RALB, RALGAPA2, RALGAPB, RALGDS, RANBP10, RANBP17, RANBP6, RANGAP1, RAP1B, RAPGEF5, RASEF, RASSF4, RASSF8, RBBP8, RBFOX2,
RBM14, RBM20, RBM45, RBM5, RBM7, RBP4, RBPJ, RC3H2, RCAN3, RCL1, RCN1, RDH13, REEP6, REN, RETREG1, RETREG2, REX1BD, RFX1, RFX4, RGL1, RGMB, RGR, RGS20, RGS4, RGS6,
RHBDD3, RHBDF1, RHCE, RHEB, RHOQ, RIBC1, RIC1, RIMKLB, RIOK3, RIOX2, RIPK2, RIPK4, RMC1, RMDN2, RMND1, RMND5A, RNASE2, RNASE3, RNASE4, RND1, RNF114, RNF138, RNF145, RNF149, RNF166,
RNF185, RNF19A, RNF212, RNF39, RNF43, RNF44, RNPS1, ROCK2, ROGDI, RORC, RPA2, RPA3, RPF2, RPH3A, RPIA, RPL13A, RPL21, RPL23, RPL24, RPL26, RPL31, RPL34, RPL35A, RPL39, RPL9,
RPS10, RPS10-NUDT3, RPS11, RPS19BP1, RPS24, RPS3A, RPS5, RPS6KA1, RPS6KA2, RPS6KB2, RPSA, RPUSD4, RRAS, RRBP1, RSAD1, RSBN1, RSKR, RSL24D1, RSPRY1, RSRP1, RSU1, RTRAF, RTTN, RUFY3, RUNX1,
RUVBL1, RWDD3, RXRB, RYR2, S100A16, S100A6, S100PBP, SAA2, SAA2-SAA4, SAG, SALL3, SAMD4A, SANBR, SARDH, SAT1, SAXO4, SBF2, SBNO2, SCAF1, SCAND3, SCAP, SCARB1, SCFD1, SCG5, SCGN,
SCLT1, SCN1A, SCN2A, SCN4A, SCN4B, SCN8A, SCO1, SCRT1, SDC1, SDE2, SDHAF1, SDHAF3, SDHD, SDR9C7, SEC14L1, SEC16B, SEC22A, SEC23A, SEC62, SELE, SELENBP1, SELENOP, SEMA4B, SEMA4G, SENP8,
SEPTIN2, SEPTIN8, SEPTIN9, SERINC3, SERINC4, SERP1, SERPINB8, SERPINF1, SERTAD2, SET, SETDB1, SEZ6L2, SF3A2, SF3A3, SF3B3, SF3B5, SFPQ, SFR1, SFRP4, SFXN1, SFXN5, SGF29, SGK1, SGMS1, SGPP1,
SGTA, SH2B3, SH2D4A, SH2D6, SH3BGR, SH3BP2, SH3BP4, SH3GL1, SH3KBP1, SH3PXD2A, SH3RF1, SH3TC1, SH3YL1, SHANK2, SHC1, SHC4, SHMT2, SIAH1, SIGIRR, SIK3, SIN3A, SINHCAF, SIPA1L1, SIPA1L3, SIRAL2,
SIRT1, SIRT2, SIRT7, SKA1, SKA3, SKIL, SKP2, SLC10A1, SLC11A2, SLC12A1, SLC12A3, SLC12A4, SLC13A2, SLC15A2, SLC16A1, SLC16A10, SLC16A5, SLC17A2, SLC17A3, SLC19A3, SLC1A3, SLC20A2, SLC22A11, SLC22A12, SLC22A8,
SLC23A1, SLC24A1, SLC25A12, SLC25A15, SLC25A18, SLC25A25, SLC25A40, SLC25A44, SLC25A45, SLC27A6, SLC2A14, SLC2A3, SLC2A4RG, SLC30A9, SLC33A1, SLC35A5, SLC35D1, SLC36A4, SLC38A1, SLC38A11, SLC38A7, SLC38A9, SLC39A1, SLC39A10, SLC46A1,
SLC4A3, SLC4A7, SLC4A8, SLC51B, SLC5A11, SLC5A6, SLC6A11, SLC6A15, SLC7A2, SLC7A6, SLC7A6OS, SLC7A7, SLC8B1, SLC9A1, SLC9A5, SLC9B1, SLF2, SLIT3, SLPI, SLTM, SMAD1, SMAD3, SMAD4, SMAD6, SMAP2,
SMARCA2, SMARCAD1, SMARCD2, SMC1A, SMG6, SMIM10L1, SMPDL3B, SNAI2, SNAP23, SNAPC1, SNAPC3, SNCB, SNORC, SNRPC, SNX10, SNX12, SNX14, SNX21, SNX27, SOCS2, SOCS6, SOD2, SORL1, SOX17, SP1,
SP100, SP140L, SPAG1, SPAG17, SPATA1, SPATA21, SPATA31G1, SPATA6, SPATA7, SPHK1, SPIN1, SPIRE1, SPNS1, SPOCK2, SPOP, SPOPL, SPRED1, SPRED2, SPRY1, SPTAN1, SPTBN4, SPTBN5, SPX, SQOR, SQSTM1,
SRA1, SRARP, SRC, SRCIN1, SREBF1, SREBF2, SRFBP1, SRGAP3, SRRM3, SRXN1, SSBP1, SSBP4, SSR2, SSR3, ST3GAL5, STAG1, STAMBP, STARD6, STAT3, STAT4, STC2, STIM1, STK11IP, STK35, STK40,
STMN3, STMP1, STPG1, STRIP1, STX7, STX8, STXBP6, SUB1, SULF2, SULT2B1, SUMF2, SUMO2, SUPT5H, SUPV3L1, SVIL, SVOP, SWT1, SYBU, SYN3, SYNCRIP, SYNGR1, SYNJ1, SYT11, SYT17, SZRD1,
SZT2, TAB2, TAF15, TAF1D, TAF9, TAGLN3, TANGO6, TANK, TARBP2, TARS1, TAS1R1, TATDN1, TBC1D10A, TBC1D13, TBC1D16, TBC1D17, TBC1D4, TBC1D9, TBCCD1, TBL1X, TBPL1, TBX15, TCEA2, TCEANC, TCF24,
TCF3, TCF4, TCHP, TCN1, TCP11L2, TDG, TEDC1, TEF, TENT4A, TENT5C, TES, TET2, TEX12, TEX2, TEX30, TFAP4, TFB1M, TFEB, TFF1, TFRC, TGFBI, TGIF1, THADA, THAP12, THAP2,
THOC3, THOC7, TIA1, TICRR, TIGD2, TIMM13, TIMM44, TINAGL1, TIPRL, TJP2, TK1, TK2, TLCD3B, TLE4, TLN2, TM2D2, TM4SF4, TM7SF3, TM9SF3, TMBIM6, TMCO5A, TMCO6, TMED5, TMEM100, TMEM106B,
TMEM123, TMEM126B, TMEM140, TMEM14A, TMEM14B, TMEM14C, TMEM150B, TMEM165, TMEM170A, TMEM181, TMEM182, TMEM186, TMEM200C, TMEM215, TMEM218, TMEM231, TMEM234, TMEM243, TMEM256, TMEM256-PLSCR3, TMEM260, TMEM272, TMEM33, TMEM62, TMEM87A,
TMEM8B, TMEM9, TMEM94, TMIGD3, TMPRSS7, TMUB2, TMX3, TMX4, TNFRSF10B, TNFRSF12A, TNFSF12, TNFSF13, TNFSF4, TNNI3K, TNRC18, TNRC6B, TNS4, TOMM20, TOP1, TOPORS, TP53, TP53I3, TPD52L2, TPK1, TPM1,
TPT1, TRAF2, TRAK1, TRAM1, TRAPPC4, TRAPPC6A, TRAV2, TREM1, TRIB1, TRIB3, TRIM22, TRIM27, TRIM29, TRIM32, TRIM39, TRIM40, TRIM41, TRIM44, TRIM50, TRIP10, TRMT10A, TRMT112, TRMT1L, TRMT44, TRMT61B,
TRNT1, TRPC4AP, TRPM6, TRUB1, TRUB2, TSC22D1, TSEN15, TSEN54, TSKU, TSLIG3B, TSN, TSNAXIP1, TSPAN1, TSPAN31, TSPYL1, TSPYL4, TTC14, TTC17, TTC21B, TTC22, TTC23, TTC28, TTC3, TTC7B, TTLL4,
TUBA1C, TUBB2B, TUT1, TXLNA, TXNDC11, TXNDC12, TXNDC15, TZMP1, UAP1, UBA5, UBA6, UBAP1, UBB, UBC, UBE2A, UBE2B, UBE2D3, UBE2H, UBE2J1, UBE2L5, UBE2V1, UBLCP1, UBP1, UBQLN1, UBR4,
UBR5, UGGT1, UGP2, UGT2A3, UGT2B10, UGT2B15, UGT2B4, UGT2B7, UMAD1, UMOD, UMODL1, UNC13A, UNC13D, UNC50, UNC80, UPF3A, UQCC5, UQCRB, URAD, URB1, URGCP, USP16, USP22, USP3, USP36,
USP40, USP41P, USP43, USP54, UTP18, UTRN, VAMP5, VAPA, VASH2, VBP1, VEGFA, VGF, VGLL4, VILL, VLDLR, VNN1, VNN2, VNN3P, VPS35, VPS45, VPS53, VRTN, VSIG10, VSNL1, VWA3A,
VWA3B, VWA8, VWC2L, VXN, WAC, WASHC5, WBP2, WDPCP, WDR43, WDR46, WDR59, WDR7, WDR74, WDR81, WDR90, WEE1, WHR1, WSB2, WWTR1, XPR1, XTBD1, XXYLT1, XYLB, YARS1, YARS2,
YIF1B, YTHDC1, ZBED3, ZBTB10, ZBTB14, ZBTB38, ZBTB40, ZBTB44, ZBTB5, ZBTB7A, ZBTB7C, ZC3H12A, ZC3H12C, ZC3H15, ZC3H7A, ZC3HAV1, ZCCHC3, ZCCHC4, ZCWPW2, ZDHHC14, ZDHHC18, ZDHHC2, ZDHHC5, ZDHHC6, ZEB1,
ZFP1, ZFP36L1, ZFP37, ZFP91, ZFYVE19, ZHX2, ZHX3, ZKSCAN1, ZMIZ2, ZNF10, ZNF100, ZNF101, ZNF106, ZNF107, ZNF117, ZNF138, ZNF14, ZNF143, ZNF148, ZNF165, ZNF181, ZNF189, ZNF20, ZNF22, ZNF221,
ZNF23, ZNF230, ZNF234, ZNF235, ZNF250, ZNF263, ZNF318, ZNF331, ZNF391, ZNF415, ZNF420, ZNF428, ZNF429, ZNF43, ZNF430, ZNF431, ZNF439, ZNF460, ZNF484, ZNF486, ZNF510, ZNF513, ZNF516, ZNF529, ZNF540,
ZNF547, ZNF57, ZNF571, ZNF580, ZNF584, ZNF585A, ZNF587, ZNF625, ZNF625-ZNF20, ZNF626, ZNF638, ZNF641, ZNF644, ZNF680, ZNF682, ZNF687, ZNF706, ZNF708, ZNF711, ZNF714, ZNF737, ZNF740, ZNF81, ZNF821, ZNF888,
ZNF891, ZNF91, ZNF92, ZNFX1, ZNHIT2, ZNRF1, ZNRF3, ZP1, ZP3, ZSCAN18, ZSCAN29, ZSCAN31
